Organism: Homo sapiens
Source: Probes & Drugs

Targets (11):
- ALDH1A1 (aldehyde dehydrogenase 1 family member A1): biochemical pActivity 4.6
- FBXO3 (F-box protein 3): biochemical pActivity 4.85
- FFP: biochemical pActivity 4.3
- HTT (huntingtin): biochemical pActivity 4.85
- KMT2A (lysine methyltransferase 2A): biochemical pActivity 4.85
- MAPT (microtubule associated protein tau): biochemical pActivity 4.53
- MCL1 (MCL1 apoptosis regulator, BCL2 family member): biochemical pActivity 5.48
- MEN1 (menin 1): biochemical pActivity 4.85
- RORC (RAR related orphan receptor C): biochemical pActivity 4.6
- TGR: biochemical pActivity 5.05
- THRB (thyroid hormone receptor beta): biochemical pActivity 4.4

Compound: PD228621
